Compound: glipizide
Species: Homo sapiens
Database: DSigDB
Evidence: text mining of abstracts

Genes named with it (5):
- CYP2C8 (cytochrome P450 family 2 subfamily C member 8): PMID 19847408, 19847408, 21691805, 21691805, 21691805, 21182487
- GCG (glucagon): PMID 23955995, 23955995, 22237676, 24798557, 22136979, 22136979
- HBB (hemoglobin subunit beta): PMID 20512383, 23230096, 24397584, 23128859, 23657947, 22132773
- INS (insulin): PMID 23672754, 19847408, 20215447, 22111121, 22664465, 22248043
- SLC5A4 (solute carrier family 5 member 4): PMID 23087012, 23529570, 24444523, 23170914, 21816980
